# protein/peptide distribution: abnormal (part 3 of 8)

Organism: Saccharomyces cerevisiae S288C
Source: Saccharomyces Genome Database phenotype annotations

The location(s) where the specified protein is found within the cell.

Genes whose perturbation gives this phenotype, continued:
- ELP3: null, systematic mutation set, type I mutants display a dot-like intracellular localization in addition to plasma membrane labeling PMID:16330752; null, classical genetics, no obvious foci; diffused fluorescence in the entire nucleus PMID:19001125
- ELP4: null, classical genetics, no obvious foci; diffused fluorescence in the entire nucleus PMID:19001125
- ELP6: null, homozygous diploid, systematic mutation set PMID:19064668
- EMA17: null, systematic mutation set, reduction in the targeting and integration of an Oxa1-Ura3 fusion protein into the mitochondria inne PMID:30213914
- EMA19: null, classical genetics, reduction in the levels of ER-associated Djp1p PMID:30213914; null, systematic mutation set, reduction in the targeting and integration of an Oxa1-Ura3 fusion protein into the mitochondria inne PMID:30213914
- EMA35: null, classical genetics, reduction in the levels of ER-associated Djp1p PMID:30213914; null, systematic mutation set, reduction in the targeting and integration of an Oxa1-Ura3 fusion protein into the mitochondria inne PMID:30213914
- EMC3: null, classical genetics, Pdr12p accumulates on the ER, likely representing a preinserted population; also accumulates on othe PMID:36651308
- EMC6: null, classical genetics, mild but detectable mislocalization of Fks1p, normally detected at the plasma membrane of the bud, t PMID:42441850
- EMP24: null, classical genetics, Reduction of export of GFP-Gas1p from ER PMID:27325793
- EMP46: null, classical genetics PMID:12206772
- END3: conditional, classical genetics, elevated temperature (37°C), localization of Sla1p to the cell cortex is lost PMID:11950888; null, classical genetics, Sla1p is diffuse in the cytosol rather than localized to the cell cortex at all temperatures tested PMID:11950888; null, classical genetics, clathrin light chain accumulates at the cell cortex in mothers and daughters PMID:15992543; 3 more
- ENT3: null, classical genetics, mislocalizes to the plasma membrane in the absence of ferrichrome PMID:19574226
- ENT4: null, systematic mutation set, type I mutants display a dot-like intracellular localization in addition to plasma membrane labeling PMID:16330752; null, classical genetics, mislocalizes to the plasma membrane in the absence of ferrichrome PMID:19574226
- ENV7: null, systematic mutation set, type II mutants exhibit exaggerated vacuolar and reduced plasma membrane labeling PMID:16330752
- EOS1: null, classical genetics PMID:18628907; null, classical genetics, increased amounts of Ccw14p in culture supernatant PMID:18628907; null, classical genetics, increased amounts of Cwp1p in culture supernatant PMID:18628907
- ERG2: null, homozygous diploid, systematic mutation set PMID:19064668
- ERG24: null, homozygous diploid, systematic mutation set PMID:19064668
- ERG4: null, classical genetics, accumulates in the Golgi in addition to the plasma membrane PMID:16330752; null, systematic mutation set, reporter displays dot-like intracellular localization; vacuolar staining is absent; delivery to the  PMID:16330752; null, classical genetics, alpha-factor (1 ug/ml), mislocalized; not present at tip of mating projection PMID:17895367
- ERG5: null, homozygous diploid, systematic mutation set PMID:19064668
- ERG6: null, systematic mutation set, type I mutants display a dot-like intracellular localization in addition to plasma membrane labeling PMID:16330752; null, homozygous diploid, systematic mutation set PMID:19064668
- ERV1: repressible, classical genetics, Cmc1p and Coa4p not localized to mitochondria PMID:19703468
- ERV14: null, classical genetics, Nha1p is localized to the cytoplasm rather than to the plasma membrane PMID:26440927
- ERV46: null, systematic mutation set, type II mutants exhibit exaggerated vacuolar and reduced plasma membrane labeling PMID:16330752
- ESA1: conditional, classical genetics, elevated temperature (37°C) PMID:16436512; conditional, classical genetics, elevated temperature (37°C) PMID:23050233; conditional, classical genetics, elevated temperature (37°C), Whi5p nuclear export, that occurs first in wt mother cells (median time 15 min) and later in daughte PMID:35735140; 1 more
- ESP1: overexpression, classical genetics, translocated from the nucleus to mitochondria in the absence of apoptotic inducer H2O2 PMID:18321989; conditional, systematic mutation set, elevated temperature (37°C), class I mutant; partial phenotype with some displaying asymmetric localization of Ace2p in telophase PMID:32878900
- ESS1: conditional, classical genetics, elevated temperature (37°C), small but significant decrease in the nuclear:cytoplasmic ratio of Rpb1p PMID:34180355
- ETR1: null, classical genetics PMID:16361226
- EUC1 (Euc1p): null, classical genetics, chromatin immunoprecipitation, Slx5p absent from specific genomic hotspots of non-H2B protein ubiquitylation PMID:31015336; null, classical genetics, chromatin immunoprecipitation, Slx8p absent from specific genomic hotspots of non-H2B protein ubiquitylation PMID:31015336; reduction of function, classical genetics, chromatin immunoprecipitation, Slx5p absent from specific genomic hotspots of non-H2B protein ubiquitylation PMID:31015336; 1 more
- EXO70 (GTP-Rho binding exocyst subunit EXO70): conditional, classical genetics, elevated temperature (37°C), diffusely localized to the area of bud emergence rather than forming a tight dot; in small budded ce PMID:15788396; conditional, systematic mutation set, elevated temperature (37°C), class I mutant; partial phenotype with some displaying asymmetric localization of Ace2p in telophase PMID:32878900
- EXO84: conditional, classical genetics, elevated temperature (37°C), 27.3% of cells have depolarized Sec3p (34.7% for Sec8p, and remaining cells display polarized Sec3p  PMID:15788396; conditional, classical genetics, elevated temperature (37°C), almost completely depolarized (>80% of cells); similar results with Sec15p and Exo70p PMID:15788396; conditional, classical genetics, elevated temperature (37°C), although polarized to the daughter cell, Sec5p and Sec6p are not concentrated at the tip, but are in PMID:15788396
- FAB1: conditional, classical genetics, permissive temperature (26°C), missorted to multivesicular body (MVB) PMID:12795693; null, classical genetics, Atg18p is cytosolic rather than localized to the vacuolar membrane as in wild type PMID:15103325; null, classical genetics, accumulates in the endosome in addition to the plasma membrane PMID:16330752; 7 more
- FET3: null, classical genetics, cell surface localization is lost; localizes to ER-like perinuclear ringed structures PMID:8599111
- FET5: null, systematic mutation set, type I mutants display a dot-like intracellular localization in addition to plasma membrane labeling PMID:16330752
- FIG2: null, homozygous diploid, decreased zygotic spindle/SPB localization of Stu2p, and increased mislocalization to discrete foci; PMID:12455698
- FIG4: null, classical genetics, localization ot vacuole partially defective; 25% PMID:16607019; null, classical genetics, Fab1p is cytosolic rather than localized to the vacuolar membrane as in wild type; similar results s PMID:19037259
- FIN1: overexpression, classical genetics, alpha-factor block release, Glc7p localizes to the spindle poles and spindle microtubules as opposed to the nucleus and bud neck PMID:19948764
- FIS1: null, classical genetics, Dnm1p is no longer localized to mitochondria PMID:27101143
- FKS3: null, classical genetics, sporulation, Spr1-GFP distributed in patches within the wall PMID:19779569
- FMP27 (Fmp27p): null, classical genetics, Hoi1p becomes cytosolic in the null mutant and is no longer localized at the plasma membrane PMID:41746219
- FOB1 (replication fork barrier binding protein FOB1): null, classical genetics, localization of Rio1 to rDNA during interphase and anaphase is reduced PMID:25851096
- FRQ1: conditional, classical genetics, elevated temperature (37°C), decreased Golgi localization and increased localization to the vacuole lumen PMID:20026658; conditional, classical genetics, elevated temperature (37°C), localizes to the nucleus and cytosol rather than the Golgi apparatus PMID:20026658
- FTH1 (Fth1p): null, classical genetics, increased amounts of Ccw14p in culture supernatant PMID:18628907; null, classical genetics, increased amounts of Cwp1p in culture supernatant PMID:18628907
- FUS2: null, classical genetics, alpha-factor, defective pheromone-induced relocalization of Fus2p-GFP to the shmoo tip cortex (2% vs 97% in wt) PMID:18474625; null, classical genetics, loss of localization of Prm1p to the central plaque at the zone of cell fusion (ZCF) in prezygotes PMID:41160431; reduction of function, classical genetics, 30% reduction in the levels of Fus2p along the central plaque at the zone of cell fusion (ZCF) in pr PMID:41160431
- FUS3: reduction of function, classical genetics, 50% decrease in pheromone-induced localization to shmoo tip PMID:17952059; reduction of function, classical genetics, partial decrease in pheromone-induced localization to shmoo tip PMID:17952059; reduction of function, classical genetics, reduced nuclear accumulation of Fus3p in response to pheromone treatment PMID:17963515; 3 more
- FYV1 (Dubious open reading frame; unlikely to encode a functional protein, based on available experimental and comparative sequence data; not conserved in closely related Saccharomyces species; mutation decreases survival upon exposure to K1 killer toxin): null, systematic mutation set, vacuolar staining is absent but delivery to the plasma membrane is normal or enhanced PMID:16330752
- FYV6: null, homozygous diploid, systematic mutation set PMID:19064668
- GAL2: null, systematic mutation set, type II mutants exhibit exaggerated vacuolar and reduced plasma membrane labeling PMID:16330752
- GAS1: null, homozygous diploid, localizes to polarized sites in 17% of cells, and not detectable in the remainder PMID:11452010
- GBP2 (single-stranded telomeric DNA-binding/mRNA-binding protein): null, classical genetics, punctate perinuclear localization is lost and Rap1p becomes diffuse and nuclear PMID:7777547; null, classical genetics, foci located in the interior of the nucleus rather than correctly positioned at the periphery PMID:19001125
- GCN2: null, classical genetics, histidine starvation | stationary, cytosolic partitioning of ~35% of Fmt1p in stationary phase cells is abrogated PMID:30409808
- GCS1: null, systematic mutation set, type I mutants display a dot-like intracellular localization in addition to plasma membrane labeling PMID:16330752
- GCV2: null, classical genetics PMID:16361226
- GCV3: null, classical genetics PMID:16361226
- GDH1: null, classical genetics, increased sorting of Gap1p to the plasma membrane PMID:12417748
- GET1: null, classical genetics, mislocalization of tail-anchored proteins, Sso1p and Snc1p PMID:38159851
- GET3: null, classical genetics, reduction in the pexoxisomal localization of Pex15p and increased mislocalization to mitochondria PMID:18724936; null, classical genetics, subcellular distribution of Sed5p is altered with a decrease in Golgi-like puncta and a correspondin PMID:18724936; dominant negative, classical genetics, Compared to wild-type, much higher cytosolic background and only very few puncta PMID:25242142; 2 more
- GGA2: null, classical genetics, mislocalizes to the plasma membrane in the absence of ferrichrome PMID:19574226; null, classical genetics, severe defect in vacuolar delivery of Mup1p in response to methionine PMID:32761633; overexpression, classical genetics, reduced recruitment of the exomer (Chs5p) complex at the trans-Golgi network PMID:33978245; 1 more
- GGC1: null, classical genetics, glucose-starvation, reduction in the mitochondrial recruitment of Mec1p puncta during the early stages of glucose starva PMID:34257045
- GIC2: null, classical genetics, galactose-containing media, increased percentage of cells with mislocalized septins in filamentous growth inducing conditions PMID:32079658
- GIM3: null, systematic mutation set, type I mutants display a dot-like intracellular localization in addition to plasma membrane labeling PMID:16330752
- GIN4: reduction of function, classical genetics PMID:16861226; null, classical genetics, impaired recruitment of Aim44p to the bud neck, the site of cell division, from late G1 until midana PMID:28148650; reduction of function, classical genetics, impaired recruitment of Gps1p to the bud neck, the site of cell division, from late G1 until midanap PMID:28148650
- GIS1: null, classical genetics, sporulation, increased percentage of cells containing Spr1-GFP in ascal cytoplasm PMID:19779569
- GLC7 (type 1 serine/threonine-protein phosphatase catalytic subunit GLC7): conditional, classical genetics, permissive temperature (25°C) | nocodazole block release, recruitment of Bni1p to the division site at the bud neck is impaired PMID:26771880; conditional, classical genetics, permissive temperature (25°C) | nocodazole block release, release of Bnr1p from the division site at the bud neck is impaired PMID:26771880
- GLD1: null, classical genetics, Orm2p, an ER protein, is also detected in post-ER compartments in the null mutant PMID:31368600
- GLE2: null, classical genetics, synchronized cells show prolonged presence of Cdc42p at bud tip in gle2Δ cells PMID:28776765
- GLN3: null, homozygous diploid, increased nuclear localization prior to stationary phase indicative of a precocious starvation respo PMID:16418483
- GLR1: null, classical genetics, a larger proportion of Sod1p is nuclear than in wild type, likely in response to elevated ROS PMID:24647101
- GND1: null, classical genetics, blue light (450-490nm), moderate reduction in blue-light induced nuclear localization of Msn2 PMID:33198745
- GOS1: null, homozygous diploid, systematic mutation set PMID:19064668
- GPA1: conditional, classical genetics, elevated temperature (37°C) | alpha-factor, localization at shmoo tip is decreased PMID:19386762
- GPD1: null, classical genetics, Pnc1p localizes to the cytoplasm rather than to peroxisomes PMID:26276932
- GPG1: overexpression, classical genetics PMID:23358669
- GPI13: conditional, systematic mutation set, elevated temperature (37°C), class I mutant; partial phenotype with some displaying asymmetric localization of Ace2p in telophase PMID:32878900
- GPN2: conditional, classical genetics, permissive temperature (32°C), exhibits severe cytoplasmic accumulation of Rpo21p, in contrast to wt where it is nuclear; almost co PMID:29661922; conditional, classical genetics, semi-permissive temperature (30°C), decrease in the nuclear nuclear localization of Cwc22p PMID:34180355; conditional, classical genetics, semi-permissive temperature (30°C), decrease in the nuclear nuclear localization of Ess1p PMID:34180355; 10 more
- GRE2: null, classical genetics PMID:12206772
- GRH1: null, classical genetics, mislocalization of Bug1p from the cis Golgi to the cytosol PMID:17261844; null, classical genetics, starvation, 2% potassium acetate, Vps23-mCherry no longer localized to CUPS or vacuole PMID:22144692; null, classical genetics, starvation, 2% potassium acetate, reduction in percentage of cells that have RFP-Atg9 staining PMID:22144692
- GSF2: null, classical genetics, accumulates in the ER, rather than in the cell periphery PMID:10377429; null, classical genetics, punctate cytoplasmic localization rather than in the cell periphery PMID:10377429
- GSR1: overexpression, classical genetics, mislocalization of Gsr1p when overexpressed PMID:38452761
- GTR1: activation, classical genetics, nitrogen starvation, increased localization of Tor1p to the vacuolar membrane in both nutrient rich and nitrogen starvati PMID:25046117; null, classical genetics, disruption in the vacuolar localization of Gtr2p PMID:25046117; null, classical genetics, nitrogen starvation, reduction in the localization of Tor1p to the vacuolar membrane in both nutrient rich and nitrogen s PMID:25046117; 7 more
- GTR2: null, classical genetics, localizes to intracellular membranes, rather than the plasma membrane PMID:16732272; null, classical genetics, disruption in the vacuolar localization of Gtr1p PMID:25046117; null, classical genetics, nitrogen starvation, reduction in the localization of Tor1p to the vacuolar membrane in both nutrient rich and nitrogen s PMID:25046117; 2 more
- GWT1: conditional, classical genetics, tryptophan-free medium | permissive temperature (25°C), localizes to the ER rather than the plasma membrane due to lack of association with detergent-resist PMID:16361252; conditional, classical genetics, uracil-free medium | permissive temperature (25°C), Fur4p localizes primarily to the vacuole rather than the plasma membrane due to lack of association  PMID:16361252; conditional, classical genetics, tryptophan-free medium | elevated temperature (37°C), localizes to the ER rather than the plasma membrane due to lack of association with detergent-resist PMID:16361252
- GYP7: overexpression, classical genetics, increased number of Ypt7p puncta relative to wt and some puncta that are no longer proximal to the v PMID:38536036
- GYP8: null, systematic mutation set, type I mutants display a dot-like intracellular localization in addition to plasma membrane labeling PMID:16330752
- HAC1: null, classical genetics, increased nuclear accumulation of Pre10p, a 20S core particle subunit, compared to wt in untreated c PMID:42666081
- HAP4: null, systematic mutation set, type II mutants exhibit exaggerated vacuolar and reduced plasma membrane labeling PMID:16330752
- HAT2: null, classical genetics, signal throughout cell as opposed to wild-type nuclear localization PMID:14761951
- HEK2 (Hek2p): null, classical genetics, reduction in the asymmetric localization to daughter cell nucleus in late anaphase (80% to 40%) PMID:17588515
- HFL1: overexpression, classical genetics, early stationary phase, increase in the quantity of Atg8p on the vacuolar membrane PMID:34088313
- HFM1: null, classical genetics PMID:16361226; null, classical genetics PMID:15066280
- HGH1: null, classical genetics, Increased levels of insoluble eEF2 relative to wild type PMID:30876804
- HHF1: reduction of function, classical genetics, Hhf1p-K12R is expressed from a plasmid in an hhf1 hhf2 double null background; Est2p localization to PMID:21249184; reduction of function, classical genetics, Hhf1p-K12R is expressed from a plasmid in an hhf1 hhf2 double null background; Sir2p and Sir3p local PMID:21249184
- HHT1: null, classical genetics, mislocalization of Cse4p to non-centromeric regions such as the promoters of SAP4 and RDS1 and the A PMID:39970289; overexpression, classical genetics, increased mislocalization of Cse4p at non-centromeric regions such as the promoters of SAP4 and RDS1 PMID:39970289
- HHT2 (histone H3): repressible, classical genetics, strain is hht1 mutant to allow depletion of histone H3 via r, Cbf2p (Ndc10p) mislocalization indicates disruption of the inner kinetochore PMID:22593210
- HHY1: null, systematic mutation set, vacuolar staining is absent but delivery to the plasma membrane is normal or enhanced PMID:16330752
- HLJ1: null, systematic mutation set, mutant exhibits increased spontaneous formation of perinuclear foci containing Cmr1p PMID:25817432
- HNT3: null, homozygous diploid, systematic mutation set PMID:19064668
- HOC1 (alpha-1,6-mannosyltransferase): null, classical genetics PMID:18628907; null, classical genetics, increased amounts of Ccw14p in culture supernatant PMID:18628907
- HOF1: overexpression, classical genetics, Cdc3p becomes delocalized and is no longer present at the bud neck; septin ring is no longer present PMID:9864366; null, classical genetics, localizes asymmetrically at the bud neck in large budded cells compared to symmetric localization in PMID:19528296
- HOG1: null, classical genetics, blue light (450-490nm), moderate reduction in blue-light induced nuclear localization of Msn2 PMID:33198745
- HOI1: null, classical genetics, Fmp27p is redistributed along the entire ER in the null mutant and no longer enriched at cortical pu PMID:41746219
- HOP2: null, systematic mutation set, Pdr16-Cherry no longer targeted to lipid droplets (LD) PMID:29187527
- HOS2: null, classical genetics, localization of Cmr1p to nuclear foci in response to MMS treatment is decreased relative to wild typ PMID:22842922
- HOS3: null, classical genetics, increase in the nuclear localization of TREX-2 subunit Sac3p, specifically in daughter cells, immedi PMID:35735140
- HRD1: null, classical genetics, increase in vacuolar form of CPY*-CPY PMID:22298424
- HRD3: null, classical genetics, increase in vacuolar form of CPY*-CPY PMID:22298424
- HRP1: reduction of function, classical genetics PMID:18343812
- HSF1: conditional, classical genetics, elevated temperature (34°C), reduction in Spc42p incorporation into SPBs PMID:12486115
- HSL1: null, classical genetics, co-localization of Hsl7p with the septin ring at the bud neck is lost PMID:10490648; null, classical genetics, Hsl7p fails to be recruited to the to the septin ring, in a background with a Swe1p (cdc28-E12K) res PMID:27053666
- HSP104: null, systematic mutation set, mutant exhibits increased spontaneous formation of perinuclear foci containing Cmr1p PMID:25817432; activation, classical genetics, suppressed FUS aggregation PMID:29788207; activation, classical genetics, suppressed α-synuclein aggregation PMID:29788207; 3 more
- HSP42: null, classical genetics, elevated temperature (37°C), accumulation of Btn2p in the nucleus and in a juxtanuclear compartment but is no longer recruited to PMID:22718905; overexpression, classical genetics, elevated temperature (37°C), increased concentration of Btn2p in the peripheral compartment in heat stressed cells PMID:22718905; null, systematic mutation set, mutant fails to form perinuclear Cmr1 foci in response to proteasome inhibitor MG132 or to methyl me PMID:25817432
- HSP82 (Hsp90 family chaperone HSP82): unspecified, classical genetics PMID:17923092; unspecified, classical genetics, quiescent, dephosphorylation site mutant distributed to both the nucleus and cytoplasm of quiescent cells compa PMID:32920053; unspecified, classical genetics, quiescent, dephosphorylation site mutant distributed to both the nucleus and the vacuole of quiescent cells com PMID:32920053
- HTD2: null, classical genetics PMID:16361226
- HTS1: conditional, systematic mutation set, elevated temperature (37°C), class I mutant; partial phenotype with some displaying asymmetric localization of Ace2p in telophase PMID:32878900
- HTZ1: null, systematic mutation set, mutant exhibits increased spontaneous formation of perinuclear foci containing Cmr1p PMID:25817432
- HUB1: null, classical genetics, α-factor (5μM), Hbt1p, normally localized within or proximal to the mating projection in α-factor treated cells that PMID:11923536; null, classical genetics, α-factor (5μM), Sph1p, normally localized within or proximal to the mating projection in α-factor treated cells that PMID:11923536
- HUT1: null, systematic mutation set, vacuolar staining is absent but delivery to the plasma membrane is normal or enhanced PMID:16330752
- HXK2 (hexokinase 2): reduction of function, classical genetics, Increased nuclear localization in high glucose conditions PMID:37196001
- HYM1: null, classical genetics, does not localize to mother or daughter cell nuclei PMID:12972564; null, classical genetics, localizes weakly to mother and daughter cell nuclei PMID:12972564; conditional, classical genetics, elevated temperature (37°C), class III mutant; strong symmetric localization of Ace2p in anaphase-telophase mother and daughter c PMID:32878900; 1 more
- HYP2: conditional, classical genetics, elevated temperature (37°C) | alpha-factor (10 ug/ml, 2 hr), Spa2p fails to localize to the shmoo tip; similar phenotype observed with hyp2-3 allele PMID:24923804
- ICE2: null, classical genetics PMID:15911569
- ICL1: null, classical genetics, cytosolic activity and protein levels of fumarase are decreased, although total cellular fumarase ac PMID:19415796
- IDP2: null, systematic mutation set, reduction in the targeting and integration of an Oxa1-Ura3 fusion protein into the mitochondria inne PMID:30213914
- ILM1: null, classical genetics PMID:16361226; null, classical genetics, mislocalization of Fks1p, normally detected at the plasma membrane of the bud, to the ER-associated  PMID:42441850
- IMD4 (IMP dehydrogenase IMD4): null, classical genetics, foci located in the interior of the nucleus rather than correctly positioned at the periphery PMID:19001125
- IME1: null, homozygous diploid, meiosis, nucleolar localization of Ime4p during meiosis is absent; restored by overexpression of SLZ1 PMID:24269006; null, homozygous diploid, meiosis, nucleolar localization of Mum2p during meiosis is absent; restored by overexpression of SLZ1 PMID:24269006
- IML1: null, classical genetics, nitrogen starvation, Tor1p becomes dispersed in cytoplasmic foci after 20 hrs of nitrogen starvation, rather than remain  PMID:25073740
- IML3: null, homozygous diploid, sporulation medium, decreased localization to centromeric and pericentric regions in meiotic cells PMID:16357219
- INO4: null, classical genetics, nuclear staining lost, uniform cytoplasmic localization observed PMID:18542964
- INP53: null, classical genetics, mislocalization to the vacuole rather than the TGN PMID:11598201; unspecified, classical genetics, mislocalization to the vacuole rather than the TGN PMID:11598201
- IPA1: reduction of function, systematic mutation set, reduction in the targeting and integration of an Oxa1-Ura3 fusion protein into the mitochondria inne PMID:30213914
- IPL1: repressible, classical genetics, localization of Rec8p and Sgo1p to centromeres of binucleate cells during meiosis II is reduced PMID:17289568; conditional, systematic mutation set, elevated temperature (37°C), class I mutant; partial phenotype with some displaying asymmetric localization of Ace2p in telophase PMID:32878900
- IPT1: null, classical genetics, decreased localization to the medial Golgi and increased accumulation in the vacuole lumen PMID:22553352
- IQG1: repressible, classical genetics, dramatic loss in the localization of Iqg1/Cyk1p to the contractile ring at the bud neck PMID:10873803; null, classical genetics, actin is unable to localize to the contractile actin ring (CAR) at the bud neck PMID:9950677; unspecified, classical genetics, single Myo1 patches observed >= 10 min after ring contraction in 65% of cells compared to 9% of wt c PMID:19109423; 4 more
- IRA2: null, classical genetics, glucose (2% w/v), Rav2-GFP has a cytosolic localization with or without glucose PMID:31941791
- IRC25: null, systematic mutation set, mutant exhibits increased spontaneous formation of perinuclear foci containing Cmr1p PMID:25817432
- ISA1: null, classical genetics PMID:16361226
- ISA2: null, classical genetics PMID:16361226
- IST2: null, classical genetics, Osh6p localizes to the cytosol instead of the cortical ER PMID:32327560; overexpression, classical genetics, mislocalization of Cdc10p from the bud neck to the cytoplasm in unbudded cells; the C-terminal polyp PMID:38478607
- ITR1: null, systematic mutation set, Pdr16-Cherry no longer targeted to lipid droplets (LD) PMID:29187527
- IVY1 (Ivy1p): overexpression, classical genetics, missorting of p2-CPY PMID:12553664
- JEM1: null, systematic mutation set, type I mutants display a dot-like intracellular localization in addition to plasma membrane labeling PMID:16330752
- JHD2: activation, classical genetics, increase in the amount of Rpd3p in the chromatin-bound fraction relative to wt PMID:36167807; overexpression, classical genetics, significant reduction in the enrichment of Cse4p at CEN chromatin; similar results for Mif2p and Ctf PMID:40523001
- JJJ1: null, classical genetics, foci located in the interior of the nucleus and increased number foci at nuclear periphery, with ind PMID:19001125
- JNM1: null, systematic mutation set, Pdr16-Cherry no longer targeted to lipid droplets (LD) PMID:29187527
- KAP104: null, classical genetics PMID:18343812; conditional, classical genetics, elevated temperature (37°C), mislocalized to the cytoplasm PMID:19366694
- KAP122: null, classical genetics, decreased nuclear localization relative to wild type cells PMID:18838542
- KAP123: null, classical genetics, localizes to the cell periphery and the SPB, rather then the nuclear envelope and SPB as in wt cells PMID:21785410; null, classical genetics, mislocalized to the cell periphery rather than the nuclear envelope and SPB PMID:21785410
- KAP95: conditional, classical genetics, elevated temperature (37°C), reduction in the nuclear levels of Siz1p and accumulation of phosphorylated Siz1p in the cytoplasm w PMID:40327319
- KAR1: conditional, classical genetics, elevated temperature (36°C), decrease in the amount of Cdc31p at the SPB; visible at the SPB in only 17% of cells PMID:12486115
- KAR5: null, classical genetics, localization of Prm3p to the spindle pole body is 54% of wild-type levels PMID:19297527; overexpression, classical genetics, localization of Prm3p to the spindle pole body is increased relative to wild type PMID:19297527
- KAR9: null, classical genetics, increased proportion of new SPBs is missegregated to the bud PMID:22385961; overexpression, classical genetics, Bim1p is almost completely redistributed from nuclear to cytoplasmic microtubules PMID:26906737; null, classical genetics, localization of Snf1p to the bud neck is impaired PMID:29643469; 1 more

Child terms with annotated genes: protein/peptide distribution: abnormal (dimethyl diselenide) (1); protein/peptide distribution: abnormal (sirolimus) (14); protein/peptide distribution: abnormal (methyl methanesulfonate) (9); protein/peptide distribution: abnormal (1-NM-PP1) (2); protein/peptide distribution: abnormal (latrunculin A) (2); protein/peptide distribution: abnormal (disodium 4,7-diphenyl-1,10-phenanthroline 4',4''-disulfonate) (1); protein/peptide distribution: abnormal (sodium chloride) (6); protein/peptide distribution: abnormal (glucose) (2); protein/peptide distribution: abnormal (Calcofluor White) (2); protein/peptide distribution: abnormal (hydroxyurea) (2); protein/peptide distribution: abnormal (nocodazole) (2); protein/peptide distribution: abnormal (ethanol) (4); protein/peptide distribution: abnormal (L-cysteine) (1); protein/peptide distribution: abnormal (hydrogen peroxide) (1); protein/peptide distribution: abnormal (lysine) (1); protein/peptide distribution: abnormal (leptomycin B) (1); protein/peptide distribution: abnormal (benomyl) (1); protein/peptide distribution: abnormal (phleomycin D1) (2); protein/peptide distribution: abnormal (L-methionine) (1); protein/peptide distribution: abnormal (phleomycin) (1); protein/peptide distribution: abnormal (acetic acid) (1); protein/peptide distribution: abnormal (1-NA-PP1) (1); protein/peptide distribution: abnormal (galactose) (1); protein/peptide distribution: abnormal (CK-666) (1)
